Organism: Bos taurus
Source: Gene Ontology annotations
Aspect: molecular function
Evidence codes: IEA electronic annotation

Genes annotated directly (1):
- SRD5A3 (steroid 5 alpha-reductase 3): enables, IEA

GO term: polyprenol reductase activity
Catalysis of the reaction: NADP + a ditrans,polycis-dolichol = NADPH + H+ + a di-trans, poly-cis-polyprenol.
Identifier: GO:0102389
Parent terms: is a oxidoreductase activity, acting on the CH-CH group of donors, NAD or NADP as acceptor
